Organism: Caenorhabditis elegans
Source: WormBase anatomy annotations

Genes expressed here (20):
- mes-3 (Polycomb protein mes-3): WBPaper00005019
- plp-1 (Transcriptional activator plp-1): WBPaper00032400
- nhr-2 (Nuclear hormone receptor family member nhr-2): WBPaper00040986; WBPaper00002779
- hlh-25 (Helix-loop-helix protein 25): WBPaper00025235
- egl-18 (Putative transcription factor egl-18): WBPaper00004833
- ref-1 (Regulator of fusion ref-1): WBPaper00040986
- elt-6 (Transcription factor elt-6): WBPaper00004833
- ngn-1 (Helix-loop-helix protein ngn-1): WBPaper00059537
- med-1 (GATA-type domain-containing protein): WBPaper00004636
- gsr-1 (Glutathione reductase, mitochondrial): WBPaper00049591
- F38C2.7 (C3H1-type domain-containing protein): WBPaper00040986
- hlh-1 (Myoblast determination protein 1 homolog): WBPaper00001358; WBPaper00031983
- sun-1 (Sun domain-containing protein 1): WBPaper00006526
- ceh-51 (Homeobox protein ceh-51): WBPaper00034727
- unc-40 (Netrin receptor unc-40): WBPaper00002571
- scc-1 (Sister chromatid cohesion protein 1): WBPaper00005937
- mrg-1 (Mortality factor related protein 1): WBPaper00028985
- hlh-27 (BHLH domain-containing protein): WBPaper00025235
- egl-27 (Egg-laying defective protein 27;GATA-type domain-containing protein): WBPaper00040986
- inx-3 (Innexin-3): WBPaper00005835

Genes expressed here: WBPaper00024645 (8):
- nit-1 (CN hydrolase domain-containing protein)
- sdz-1 (Skn-1 dependent zygotic transcript 1 protein)
- sdz-31 (SKN-1 Dependent Zygotic transcript)
- sdz-33 (F-box associated domain-containing protein sdz-33)
- sdz-36 (SKN-1 Dependent Zygotic transcript)
- sdz-38 (C2H2-type domain-containing protein)
- sdz-4 (F-box domain-containing protein)
- tbx-35 (T-box transcription factor tbx-35)

Structure: MSpa
embryonic cell
Identifier: WBbt:0006142
Parent terms: is a embryonic cell
